# TG(20:0/18:4(6Z,9Z,12Z,15Z)/24:1(15Z))

Organism: Homo sapiens
Source: Harmonizome dataset HMDB Metabolites of Enzymes
Set type: metabolite
Association: protein-metabolite associations by manual literature curation
Measurement: association by literature curation

Genes (34):
APOA1, APOA4, APOA5, APOB, APOC3, APOE, CD36, CEL, CES1, CETP, CPT1A, CPT1B, CPT2, DGAT1, DGAT2, LIPA, LIPC, LIPE, LIPF, LIPG, LPL, MGLL, MOGAT1, MOGAT2, MOGAT3,
MTTP, P4HB, PLB1, PNLIP, PNLIPRP1, PNLIPRP2, PNPLA3, PNPLA4, SLC27A1

Link: http://www.hmdb.ca/metabolites/HMDB46111
